# mitotic cytokinesis checkpoint signaling

Organism: Mus musculus
Source: Gene Ontology annotations
Aspect: biological process
Evidence codes: IBA biological aspect of ancestor; IEA electronic annotation; ISO sequence orthology; ISS sequence or structural similarity

A signaling process that contributes to a mitotic cell cycle checkpoint that detects a defect in cytokinesis and prevents further rounds of nuclear division until cytokinesis is completed.

Genes annotated directly (4):
- Aurkb (aurora kinase B): involved in, ISS
- Chmp4c (charged multivesicular body protein 4C): involved in, ISS; IEA; ISO
- Vps4a (vacuolar protein sorting 4A): involved in, ISS; IEA; ISO
- Zfyve19 (zinc finger, FYVE domain containing 19): involved in, ISS; IBA; IEA; ISO

Identifier: GO:0044878
Synonyms: mitotic cytokinesis checkpoint; signal transduction involved in mitotic cytokinesis checkpoint; signaling pathway involved in mitotic cytokinesis checkpoint; signalling cascade involved in mitotic cytokinesis checkpoint
Parent terms: is a mitotic cell cycle checkpoint signaling; is a negative regulation of G2/M transition of mitotic cell cycle
